# C5AR2

Organism: Homo sapiens
Source: miEAA, miRTarBase mature

microRNAs (43):
hsa-miR-6720-5p, hsa-miR-6884-5p, hsa-miR-512-5p, hsa-miR-4478, hsa-miR-485-5p, hsa-miR-4722-5p, hsa-miR-4252, hsa-miR-508-5p, hsa-miR-7703, hsa-miR-661, hsa-miR-766-3p, hsa-miR-6849-3p, hsa-miR-4537, hsa-miR-665, hsa-miR-4649-5p, hsa-miR-4793-3p, hsa-miR-6512-3p, hsa-miR-940, hsa-miR-7160-5p, hsa-miR-616-5p, hsa-miR-510-5p, hsa-miR-371b-5p, hsa-miR-4695-5p, hsa-miR-1827, hsa-miR-6729-5p,
hsa-miR-6808-5p, hsa-miR-1227-3p, hsa-miR-3613-3p, hsa-miR-373-5p, hsa-miR-939-3p, hsa-miR-5186, hsa-miR-4433a-3p, hsa-miR-4649-3p, hsa-miR-3929, hsa-miR-4768-3p, hsa-miR-371a-5p, hsa-miR-3664-3p, hsa-miR-4680-5p, hsa-miR-4486, hsa-miR-550b-2-5p, hsa-miR-6893-5p, hsa-miR-372-5p, hsa-miR-5692a
